neurodevelopmental disorder with hypotonia, language delay, and skeletal defects with or without seizures
Homo sapiens, GenCC gene-disease validity submissions

Identifier: MONDO:0859286

Genes (1):
- CACNA1C (calcium voltage-gated channel subunit alpha1 C): strong (autosomal dominant, Ambry Genetics)
